PMC9675271-13058 2022 1572 MOESM13 ESM.xlsx-Feuil1-ICK CILK1
Homo sapiens, Enrichr library Rummagene kinases

Study: PMC9675271
Set type: gene sets mined from supplementary tables of open-access papers
Resource: https://rummagene.com/

Genes (19):
BTLA CD27 CD274 CD276 CD28 CD40 CTLA4 HAVCR2 ICOS IDO1 IL2RB LAG3 PDCD1 PDCD1LG2 TNFRSF18 TNFRSF4 TNFRSF9 VSIR VTCN1
